Organism: Mus musculus
Source: miEAA, miRTarBase mature

microRNAs (2):
- mmu-miR-24-3p
- mmu-miR-758-3p

microRNA set: Ldb2
